Organism: Homo sapiens
Source: miEAA, GO Annotations indirect mature

microRNAs (1):
- hsa-miR-204-5p

microRNA set: phosphoamidase activity (GO:0050187)
